WAY-326220
Homo sapiens, Probes & Drugs

Targets (5):
- GAA (alpha glucosidase): biochemical pActivity 4.35
- KDM4E (lysine demethylase 4E): biochemical pActivity 4.55
- AMPC: biochemical pActivity 5.8
- ALDH1A1 (aldehyde dehydrogenase 1 family member A1): biochemical pActivity 4.55
- HPGD (15-hydroxyprostaglandin dehydrogenase): biochemical pActivity 4.5
